Compounds and their targets, Probes & Drugs
Organism: Homo sapiens

AdoCGlyArg6: PRKCB (biochemical pActivity 5.0); ZMCDPK1 (biochemical pActivity 4.17)
RO0318069-000: PRKCB (biochemical pActivity 5.52); PRKCG (biochemical pActivity 5.52)
AdoC(beta-Ala)Arg6: PRKCB (biochemical pActivity 5.52); ZMCDPK1 (biochemical pActivity 4.42)
RO0318987-000: PRKCB (biochemical pActivity 6.35); PRKCA (biochemical pActivity 6.35); PRKCG (biochemical pActivity 6.35)
AdoC(Aun)Arg6: PRKCB (biochemical pActivity 6.5); ZMCDPK1 (biochemical pActivity 5.31)
AdoC(Ahx)Arg6: PRKCB (biochemical pActivity 6.57); ZMCDPK1 (biochemical pActivity 5.92)
PD180775: PRKCB (biochemical pActivity 6.65); PRKCA (biochemical pActivity 5.14)
MS-553: PRKCB (biochemical pActivity 7.83)
Phosphorylcolamine: PRKCB (inhibitor)
LINETASTINE: PRKCB (inhibitor); ALOX5 (inhibitor)
PD020891: PRKCD (biochemical pActivity 5.13); PRKCQ (biochemical pActivity 5.06); PRKCE (biochemical pActivity 4.85)
Ro-3306: PRKCD (biochemical pActivity 6.5); CCNB1 (biochemical pActivity 7.46); CDK1 (biochemical pActivity 7.46)
PROSTRATIN: PRKCD (biochemical pActivity 7.61); PRKCA (biochemical pActivity 8.32); PKD1 (biochemical pActivity 7.89)
Teleocidin A1: PRKCD (biochemical pActivity 7.77)
Ingenol 3-benzoate: PRKCD (biochemical pActivity 8.21)
Ingenol-3-palmitate: PRKCD (biochemical pActivity 8.33)
(-)-Octylindolactam V: PRKCD (biochemical pActivity 9.11); PRKCA (biochemical pActivity 9.28); PKD1 (biochemical pActivity 9.35)
PD006263: PRKCD (inhibitor)
PD121126: PRKCE (biochemical pActivity 5.23; cellular pActivity 4.95)
Epsilon-V1-2: PRKCE (biochemical pActivity 5.99)
PD134384: PRKCE (biochemical pActivity 6.64); PRKCI (biochemical pActivity 8.19); PRKCA (biochemical pActivity 6.96)
PD128002: PRKCE (biochemical pActivity 7.39)
PD128165: PRKCE (biochemical pActivity 7.6)
RO0317476-000: PRKCG (biochemical pActivity 5.7); PRKCB (biochemical pActivity 5.7)
RO0317340-000: PRKCG (biochemical pActivity 6.36); PRKCB (biochemical pActivity 6.36); AAK1 (inhibitor; biochemical pActivity 5.93)
PD119410: PRKCH (biochemical pActivity 6.4); PRKCE (biochemical pActivity 6.03)
PD148450: PRKCI (biochemical pActivity 4.43)
PD242240: PRKCI (biochemical pActivity 4.64)
PS432: PRKCI (biochemical pActivity 4.77); PRKCZ (biochemical pActivity 4.73); MURA (biochemical pActivity 5.0)
PKC-iota inhibitor 1: PRKCI (biochemical pActivity 6.47)
PD134386: PRKCI (biochemical pActivity 8.42); PRKCE (biochemical pActivity 6.77); PRKCA (biochemical pActivity 7.19)
K252b: PRKCQ (biochemical pActivity 5.25)
PD181572: PRKCQ (biochemical pActivity 5.85)
PD181571: PRKCQ (biochemical pActivity 6.16)
PD181570: PRKCQ (biochemical pActivity 7.62); PRKCD (biochemical pActivity 6.62)
PD076142: PRKCQ (biochemical pActivity 8.0); PRKCD (biochemical pActivity 7.68); ROCK2 (cellular pActivity 7.1)
PD128174: PRKCQ (biochemical pActivity 8.82); PRKCD (biochemical pActivity 7.21)
RO1163374-000: PRKCQ (inhibitor; biochemical pActivity 5.66)
PD241816: PRKCZ (biochemical pActivity 4.58)
PD243005: PRKCZ (biochemical pActivity 4.58)
